NPM-ALK/NPM/ALK
Homo sapiens, PTMsigDB

Category: kinase substrate sites curated by PhosphoSitePlus

Substrates and sites (4):
- PKM (pyruvate kinase M1/2): Y105
- MSH2 (mutS homolog 2): Y238
- WAS (WASP actin nucleation promoting factor): Y102; Y291
- STAT1 (signal transducer and activator of transcription 1): Y701
